asymmetric synapse
Xenopus tropicalis, Gene Ontology annotations

A type of synapse occurring between an axon and a dendritic spine or dendritic shaft. Asymmetric synapses, the most abundant synapse type in the central nervous system, involve axons that contain predominantly spherical vesicles and contain a thickened postsynaptic density. Most or all synapses of this type are excitatory.

Identifier: GO:0032279
Synonyms: Gray's type I synapse
Parent terms: is a neuron to neuron synapse
Child terms with annotated genes: postsynaptic density (139)
Aspect: cellular component
Evidence codes: IEA electronic annotation

Genes annotated directly (3):
- gsg1 (germ cell associated 1): located in, IEA
- gsg1l2 (GSG1 like 2): located in, IEA
- gsg1l2l (GSG1 like 2 like): located in, IEA

Further genes annotated to more specific terms (139):
abhd17a, abhd17b, abhd17c, adam22, adcy8, add1, add2, add3, adgra1, adgrb1, arhgap32, arhgap33, arhgap44, arhgef9, atp2b2, cacna1c, cacng2, cacng3, cacng4, cacng5, cacng7, cacng8, camk1, camk2a, camk2b,
camk2d, camk2g, clstn1, clstn2, clstn3, cpeb3, crnkl1, ctnnd2, dagla, dbn1, dbnl, dedd2, dlg1, dlg2, dlg4, dnajc6, dnm1, dnm2, dtnbp1, eef2k, elfn1, elfn2, eps8, erbin, fmr1,
gopc, gper1, gphn, gria1, gria2, gria3, gria4, grid1, grid2, grik1, grik2, grik3, grik4, grik5, grik5l, grin1, grin2a, grin2b, grin2c, grin2d, grin3a, grin3b, grm1, grm5, gsg1l,
homer1, homer2, homer3, igsf21, igsf9b, inpp4a, insyn1, insyn2a, iqsec1, iqsec2, iqsec3, klhl17, lin7c, lingo1, LOC101734770, lrfn2, lrrc1, lrrc4, lrrc4b, lrrc4c, lrrc7, mapkapk2, mapkapk5, mpdz, ncs1,
negr1, neto1, neto2, neurl1, neurl3, nhsl1, ntm, ntrk2, opcml, pick1, plppr4, ppp1r9a, ppp1r9al, ppp1r9b, prr7, pten, ptprd, rtn3, rtn4, scrib, sh2d5, shank1, shank2, shank3, shisa6,
shisa7, shisa8, shisa9, sigmar1, slitrk1, slitrk3, sorcs2, sorcs3, srcin1, syndig1, tanc1, tmem108, ube3b, usp8
